microRNA set: ovulation cycle process
Species: Mus musculus
Database: miEAA, miRPathDB GO Biological process mature

microRNAs (3):
mmu-miR-133b-3p, mmu-miR-3074-1-3p, mmu-miR-875-5p
